Finegoldia magna: curated Gene Ontology annotations
Source: UniProt-GOA
Evidence codes: EXP inferred from experiment; IDA direct assay; IMP mutant phenotype; IPI physical interaction

IgG binding (molecular function, GO:0019864)
- Q51918 (Gram-positive cocci surface proteins LPxTG domain-containing protein): enables, IMP PMID:10229674

immunoglobulin binding (molecular function, GO:0019865)
- Q51918: enables, IDA PMID:10229674

molecular adaptor activity (molecular function, GO:0060090)
- Q51912 (Gram-positive cocci surface proteins LPxTG domain-containing protein): enables, EXP PMID:9007989

protein binding (molecular function, GO:0005515)
- faf (Gram-positive cocci surface proteins LPxTG domain-containing protein): enables, IPI with UniProtKB:P09486 PMID:18808384
